GO term: negative regulation of AIM2 inflammasome complex assembly
Species: Macaca mulatta
Database: Gene Ontology annotations
Description: Any process that stops, prevents or reduces the frequency, rate or extent of AIM2 inflammasome complex assembly.
Identifier: GO:0140972
Parent terms: is a negative regulation of protein-containing complex assembly; is a regulation of AIM2 inflammasome complex assembly; part of negative regulation of inflammasome-mediated signaling pathway
Regulates: negatively regulates AIM2 inflammasome complex assembly
Aspect: biological process
Evidence codes: IEA electronic annotation

Genes annotated directly (1):
- TRIM11 (tripartite motif containing 11): involved in, IEA
